atherosclerosis
Rattus norvegicus, Alliance of Genome Resources disease annotations

An arteriosclerotic cardiovascular disease that is characterized by the build-up of fatty material and calcium deposition in the arterial wall resulting in partial or complete occlusion of the arterial lumen. Disease is located within the tunica intima of large and small arteries.

Identifier: DOID:1936
Synonyms: ALP; Atherogenesis; ATHEROGENIC LIPOPROTEIN PHENOTYPE; ATHS
Parent terms: is a arteriosclerotic cardiovascular disease
Child terms with annotated genes: peripheral artery disease (12); aortic atherosclerosis (11); cerebral atherosclerosis (1)
Evidence codes: IDA direct assay; IEA electronic annotation; IEP expression pattern; IMP mutant phenotype

Associated genes (86):
- Fcgr2a (Fc gamma receptor 2A): implicated via orthology, IEA based on FCGR2A (Hsa)
- Hnrnpc (heterogeneous nuclear ribonucleoprotein C): marker via orthology, IEA based on HNRNPC (Hsa)
- Apoa1 (apolipoprotein A1): implicated via orthology, IEA based on APOA1 (Hsa)
- Wiz (WIZ zinc finger): marker via orthology, IEA based on WIZ (Hsa)
- Grn (granulin precursor): marker via orthology, IEA based on GRN (Hsa)
- Cd40lg (CD40 ligand): implicated, IDA PMID:26261622 | marker via orthology, IEA based on CD40LG (Hsa) | marker, IEP PMID:23984971; IEP PMID:16317521
- Ikzf3 (IKAROS family zinc finger 3): implicated via orthology, IEA based on IKZF3 (Hsa)
- Stat3 (signal transducer and activator of transcription 3): marker, IEP PMID:33889291
- Pla2g7 (phospholipase A2 group VII): implicated via orthology, IEA based on PLA2G7 (Hsa)
- Fcgr2al1 (Fc gamma receptor 2A like 1): implicated via orthology, IEA based on FCGR2A (Hsa)
- Lsm4 (LSM4 homolog, U6 small nuclear RNA and mRNA degradation associated): marker via orthology, IEA based on LSM4 (Hsa)
- Hmgb1 (high mobility group box 1): marker, IEP PMID:20519084
- H19 (H19 imprinted maternally expressed transcript): marker via orthology, IEA based on H19 (Hsa)
- Hrg (histidine-rich glycoprotein): marker via orthology, IEA based on HRG (Hsa)
- Pltp (phospholipid transfer protein): marker via orthology, IEA based on PLTP (Hsa)
- Ldlr (low density lipoprotein receptor): implicated, IMP PMID:22293196
- Hspa1a (heat shock protein family A (Hsp70) member 1A): marker via orthology, IEA based on HSPA1A (Hsa)
- F2 (coagulation factor II, thrombin): implicated, IDA PMID:20979870
- Apoe (apolipoprotein E): implicated via orthology, IEA based on APOE (Hsa) | implicated, IMP PMID:30796231
- Mir146a (microRNA 146a): marker via orthology, IEA based on MIR146A (Hsa)
- Mmp2 (matrix metallopeptidase 2): marker, IEP PMID:16317521
- Phactr1 (phosphatase and actin regulator 1): implicated via orthology, IEA based on PHACTR1 (Hsa)
- Itgam (integrin subunit alpha M): marker via orthology, IEA based on ITGAM (Hsa)
- Pcsk5 (proprotein convertase subtilisin/kexin type 5): marker via orthology, IEA based on PCSK5 (Hsa)
- Fto (FTO, alpha-ketoglutarate dependent dioxygenase): implicated via orthology, IEA based on FTO (Hsa)
- Col4a2 (collagen type IV alpha 2 chain): implicated via orthology, IEA based on COL4A2 (Hsa)
- Casr (calcium-sensing receptor): marker, IEP PMID:22527939 | marker via orthology, IEA based on CASR (Hsa)
- Carmn (cardiac mesoderm enhancer-associated non-coding RNA): marker via orthology, IEA based on CARMN (Hsa)
- Adipoq (adiponectin, C1Q and collagen domain containing): implicated via orthology, IEA based on ADIPOQ (Hsa)
- Agt (angiotensinogen): implicated, IMP PMID:22977667
- Cav1 (caveolin 1): marker, IEP PMID:23675421
- Hspa1b (heat shock protein family A (Hsp70) member 1B): implicated via orthology, IEA based on HSPA1B (Hsa)
- Il18 (interleukin 18): marker, IEP PMID:23685195
- Fgf21 (fibroblast growth factor 21): marker via orthology, IEA based on FGF21 (Hsa)
- Ptges3 (prostaglandin E synthase 3): marker via orthology, IEA based on PTGES3 (Hsa)
- Nr1h3 (nuclear receptor subfamily 1, group H, member 3): implicated via orthology, IEA based on NR1H3 (Hsa) | marker via orthology, IEA based on NR1H3 (Hsa)
- Ccn1 (cellular communication network factor 1): marker via orthology, IEA based on CCN1 (Hsa)
- Mir140 (microRNA 140): marker via orthology, IEA based on MIR140 (Hsa)
- Ptgis (prostaglandin I2 synthase): marker via orthology, IEA based on PTGIS (Hsa)
- Glul (glutamate-ammonia ligase): marker via orthology, IEA based on GLUL (Hsa)
- Agxt2 (alanine-glyoxylate aminotransferase 2): implicated via orthology, IEA based on AGXT2 (Hsa)
- Hrgl1 (histidine-rich glycoprotein like 1): marker via orthology, IEA based on HRG (Hsa)
- Pon1 (paraoxonase 1): marker via orthology, IEA based on PON1 (Hsa) | implicated via orthology, IEA based on PON1 (Hsa)
- Jak2 (Janus kinase 2): marker, IEP PMID:33889291
- Cd36 (CD36 molecule): marker, IEP PMID:26003171
- Selp (selectin P): marker, IEP PMID:22340239
- Cd40 (CD40 molecule): implicated, IDA PMID:23984971 | marker, IEP PMID:23984971; IEP PMID:16317521
- Mir21 (microRNA 21): marker via orthology, IEA based on MIR21 (Hsa)
- Mir155 (microRNA 155): marker via orthology, IEA based on MIR155 (Hsa)
- Kmt2d (lysine methyltransferase 2D): marker via orthology, IEA based on KMT2D (Hsa)
- Clu (clusterin): implicated, IDA PMID:15961700 | implicated via orthology, IEA based on CLU (Hsa)
- Mrpl45 (mitochondrial ribosomal protein L45): marker via orthology, IEA based on MRPL45 (Hsa)
- Pdgfd (platelet derived growth factor D): marker via orthology, IEA based on PDGFD (Hsa)
- Bcl2 (BCL2, apoptosis regulator): marker, IEP PMID:33889291
- Mmp9 (matrix metallopeptidase 9): marker via orthology, IEA based on MMP9 (Hsa)
- Nos3 (nitric oxide synthase 3): implicated via orthology, IEA based on NOS3 (Hsa)
- Ubr1 (ubiquitin protein ligase E3 component n-recognin 1): marker via orthology, IEA based on UBR1 (Hsa)
- Sirt1 (sirtuin 1): marker, IEP PMID:21810449 | marker via orthology, IEA based on SIRT1 (Hsa)
- Ccnd1 (cyclin D1): marker, IEP PMID:33889291
- Fas (Fas cell surface death receptor): marker, IEP PMID:29213335
- Add1 (adducin 1): implicated via orthology, IEA based on ADD1 (Hsa)
- Mmp1b (matrix metallopeptidase 1b (interstitial collagenase)): implicated via orthology, IEA based on MMP1 (Hsa)
- Mir223 (microRNA 223): marker via orthology, IEA based on MIR223 (Hsa)
- Hp (haptoglobin): marker, IEP PMID:23665315
- Nppb (natriuretic peptide B): implicated via orthology, IEA based on NPPB (Hsa) | marker via orthology, IEA based on NPPB (Hsa)
- Ngf (nerve growth factor): marker via orthology, IEA based on NGF (Hsa)
- Ucn2 (urocortin 2): marker via orthology, IEA based on UCN2 (Hsa)
- Nono (non-POU domain containing, octamer-binding): marker via orthology, IEA based on NONO (Hsa)
- Ager (advanced glycosylation end product-specific receptor): marker, IEP PMID:20835270 | marker via orthology, IEA based on AGER (Hsa)
- Crp (C-reactive protein): marker via orthology, IEA based on CRP (Hsa)
- Plau (plasminogen activator, urokinase): marker via orthology, IEA based on PLAU (Hsa)
- Csf1 (colony stimulating factor 1): marker via orthology, IEA based on CSF1 (Hsa)
- Rbp4 (retinol binding protein 4): marker, IEP PMID:33889291 | marker via orthology, IEA based on RBP4 (Hsa)
- Mthfr (methylenetetrahydrofolate reductase): implicated via orthology, IEA based on MTHFR (Hsa)
- Sergef (secretion regulating guanine nucleotide exchange factor): marker via orthology, IEA based on SERGEF (Hsa)
- Cpe (carboxypeptidase E): marker via orthology, IEA based on CPE (Hsa)
- Gpx3 (glutathione peroxidase 3): marker, IEP PMID:21300352 | marker via orthology, IEA based on GPX3 (Hsa)
- Itln1 (intelectin 1): marker via orthology, IEA based on ITLN1 (Hsa)
- Ngfr (nerve growth factor receptor): marker via orthology, IEA based on NGFR (Hsa)
- Pecam1 (platelet and endothelial cell adhesion molecule 1): marker via orthology, IEA based on PECAM1 (Hsa)
- Vim (vimentin): implicated via orthology, IEA based on VIM (Hsa)
- Mmp1 (matrix metallopeptidase 1): implicated via orthology, IEA based on MMP1 (Hsa)
- Dab2ip (DAB2 interacting protein): marker via orthology, IEA based on DAB2IP (Hsa)
- Casp3 (caspase 3): marker, IEP PMID:29213335
- Pon3 (paraoxonase 3): implicated via orthology, IEA based on PON3 (Hsa)
- Stau1 (staufen double-stranded RNA binding protein 1): marker via orthology, IEA based on STAU1 (Hsa)

Further genes annotated to more specific terms (18):
Abca1, B2m, Capn1, Edn1, Icam1, Il33, Kalrn, Myocd, Npy, Npy1r, Npy2r, Npy5r, P2ry12, Ppbp, Sele, Serpine1, Trpa1, Vcam1
